Organism: Homo sapiens
Source: miEAA, miRTarBase mature

microRNAs (38):
hsa-miR-4725-3p, hsa-miR-6780b-5p, hsa-miR-9500, hsa-miR-3611, hsa-miR-6733-5p, hsa-miR-4700-5p, hsa-miR-4518, hsa-miR-1976, hsa-miR-4722-3p, hsa-miR-6775-3p, hsa-miR-1291, hsa-miR-6727-3p, hsa-miR-5681a, hsa-miR-2110, hsa-miR-6747-3p, hsa-miR-4469, hsa-miR-3153, hsa-miR-3691-3p, hsa-miR-4441, hsa-miR-4667-5p, hsa-miR-661, hsa-miR-4270, hsa-miR-4271, hsa-miR-6852-5p, hsa-miR-6757-5p,
hsa-miR-211-3p, hsa-miR-8089, hsa-miR-671-5p, hsa-miR-5697, hsa-miR-1225-3p, hsa-miR-562, hsa-miR-6754-5p, hsa-miR-5695, hsa-miR-1266-5p, hsa-miR-328-3p, hsa-miR-6739-5p, hsa-miR-6851-3p, hsa-miR-6780b-3p

microRNA set: ANGEL1
